Organism: Homo sapiens
Source: DISEASES (Jensen lab), experiments channel; confidence from 1 to 5

Genes annotated directly (1):
- MAGI1 (membrane associated guanylate kinase, WW and PDZ domain containing 1): confidence 1, TIGA

Term: ileocolitis
An inflammatory bowel disease characterized by inflammation located in colon and located in ileum, has symptom diarrhea, has symptom weight loss, has symptom abdominal pain in middle or lower right part. The most common type of Crohn's disease.
Identifier: DOID:0060190
Parent terms: is a Crohn's disease
